Organism: Homo sapiens
Source: Harmonizome

## PMC2871322__F1
Schematic of central regulation of body fluid regulation in response to acute changes in sodium and volume (Pathway Figure Optical Character Recognition, )
Genes: AVP, LPO, NTS, SON

## PMC2913631__F3
Schematic model of crosstalk between PPARG and Wnt-5a signaling in MSC (Pathway Figure Optical Character Recognition, )
Genes: CHD7, NLK, SETDB1, TAB2, WNT5A

## PMC2583475__F1
Simplified native E (Pathway Figure Optical Character Recognition, )
Genes: C5, CS, KLHL27

## PMC2637474__F7
Hypothetical pathway involved in general cerebellum-mediated motor learning (Pathway Figure Optical Character Recognition, )
Genes: CS, DCN, GC

## PMC3243350__F1
Biosynthetic pathway of oxylipins in Arabidopsis (Pathway Figure Optical Character Recognition, )
Genes: ACE, COCH, ECD

## PMC3030733__F1
Interventions in nuclear factor erythroid 2-related factor 2-Kelch-like ECH-associated protein 1 signaling pathway (Pathway Figure Optical Character Recognition, )
Genes: KEAP1, MAF, NQO1

## PMC2980509__F1
Post-Golgi sorting in conventional cell types and melanocytes: The role of HPS proteins as well as VPS33B in vesicle trafficking is demonstrated (Pathway Figure Optical Character Recognition, )
Genes: HPS1, HPS3, HPS4

## PMC2838378__F2
Simplified schematic of the T cell receptor signaling pathway (Pathway Figure Optical Character Recognition, )
Genes: CD4, GRB2, ITK, LAT, LCK

## PMC2868782__F3
Comparison of protein and gene expression studies (Pathway Figure Optical Character Recognition, )
Genes: MTOR, POR, SAFB

## PMC2741634__F2
How location governs Toll like receptor signaling (Pathway Figure Optical Character Recognition, )
Genes: MYD88, TIRAP, TLR4, TRAF6

## PMC2872116__F1
Analysis of a protein interaction network in the context of the T-cell pathway (Pathway Figure Optical Character Recognition, )
Genes: FOS, JUN, LCK, MAPK12, REL

## PMC2610675__F6
Arrestin-3 is essential for the activation of Fyn by the luteinizing hormone receptor (LHR) in MA-10 cells (Pathway Figure Optical Character Recognition, )
Genes: ARR3, EGFR, FYN, GRB2

## PMC1852742__F2
Retinoic acid (RA) signaling pathway and CDH candidate genes (Pathway Figure Optical Character Recognition, )
Genes: CRABP2, RBP1, RBP2

## PMC2933570__F1
Coordinated upregulation of cytoprotective genes occurs as a result of Nrf2 activation (Pathway Figure Optical Character Recognition, )
Genes: G6PD, GCLC, GCLM, PRX, TXNRD1

## PMC2890409__F1
Classification of Dengue Fever Patients Based on Gene Expression Data Using Support Vector Machines (Pathway Figure Optical Character Recognition, )
Genes: IRF3, IRF7, MYD88, TLR3, TLR7, TLR9

## PMC3111485__F5
A Large Gene Network in Immature Erythroid Cells Is Controlled by the Myeloid and B Cell Transcriptional Regulator PU.1. (Pathway Figure Optical Character Recognition, )
Genes: FOS, GAB2, MPI, RAC2, SON

## PMC3075376__F1
Targeting GSK-3 family members in the heart: A very sharp double-edged sword (Pathway Figure Optical Character Recognition, )
Genes: APC, LRP5, LRP6, MYC

## PMC2583357__F3
ALTERATION OF AKT ACTIVITY INCREASES CHEMOTHERAPEUTIC DRUG AND HORMONAL RESISTANCE IN BREAST CANCER YET CONFERS AN ACHILLES HEEL BY SENSITIZATION TO TARGETED THERAPY (Pathway Figure Optical Character Recognition, )
Genes: CS, PTEN, TSC1, TSC2

## PMC2491704__F3
Recycling pathway of acetylcholine (ACh) synthesis, release, action and breakdown at a cholinergic nerve terminal (Pathway Figure Optical Character Recognition, )
Genes: ACHE, BCHE, CHAT

## PMC2945562__F8
Summary of signaling pathways for cPLA2A activation and eicosanoid production stimulated by engagement of C (Pathway Figure Optical Character Recognition, )
Genes: CAT, MYD88, SYK

## PMC309687__F10
Postsenescence survival in telomerase-deficient (tlc1Δ) budding yeast cells is controlled by three distinct Rad52-based homologous recombination pathways (Pathway Figure Optical Character Recognition, )
Genes: RAD50, RAD51, RAD52

## PMC1955177__F3
Cell death in the cardiovascular system (Pathway Figure Optical Character Recognition, )
Genes: BNIP3, IGF1, IGF1R, MTOR, UNK

## PMC3243790__F1
Regulation of ABCA1 Functions by Signaling Pathways (Pathway Figure Optical Character Recognition, )
Genes: IL6, STAT3, TNF

## PMC3050667__F7
Model of a Slit/miR-218/Robo axis that regulates Vegf signaling and endocardial migration (Pathway Figure Optical Character Recognition, )
Genes: ROBO1, SLIT2, SLIT3

## PMC3159971__F2
Mathematical model of dual negative feedback regulation of JAK2-STAT5 signaling (Pathway Figure Optical Character Recognition, )
Genes: EPO, EPOR, JAK2, SOCS3

## PMC2894370__F4
"Where, O Death, Is Thy Sting?" A Brief Review of Apoptosis Biology. (Pathway Figure Optical Character Recognition, )
Genes: HIF1A, MTOR, PTEN, RHEB, TSC2, VHL

## PMC3214149__F3
Schematic overview of CagL and CagA-mediated signal transduction pathways involved in H (Pathway Figure Optical Character Recognition, )
Genes: ASB1, CRK, CSK, RAC1

## PMC3160087__F7
Model of the role of the Nodal and Cripto signaling pathways in mouse XEN cell differentiation (Pathway Figure Optical Character Recognition, )
Genes: NODAL, SMAD2, SMAD4

## PMC199181__F3
The NFKB pathway by viruses (Pathway Figure Optical Character Recognition, )
Genes: TNF, TRADD, TRAF2

## PMC2856448__F1
Opposing influences on Foxo cellular localization and transcriptional activity (Pathway Figure Optical Character Recognition, )
Genes: MST1, OGT, PDK1, PRMT1, PTEN, SIRT1


Collection: PFOCR Pathway Figure Associations 2023
